Donnai-Barrow syndrome
Drosophila melanogaster, Alliance of Genome Resources disease annotations

A syndrome that is characterized by facial and ocular abnormalities, sensorineural hearing loss, agenesis of the corpus callosum, variable intellectual disability, and proteinuria that has material basis in homozygous or compound heterozygous mutation in the LDL receptor related protein 2 gene (LRP2) on chromosome 2q31.

Identifier: DOID:0090144
Synonyms: DBS-FOAR syndrome; diaphragmatic hernia, exomphalos, absent corpus callosum, hypertelorism, myopia, and sensorineural deafness; diaphragmatic hernia, exomphalos, absent corpus callosum, hypertelorism, myopia, sensorineural deafness, and proteinuria; diaphragmatic hernia-exomphalos-corpus callosum agenesis; diaphragmatic hernia-exomphalos-hypertelorism syndrome; diaphragmatic hernia-hypertelorism-myopia-deafness syndrome
Parent terms: is a autosomal recessive disease; is a sensorineural hearing loss; is a myopia; is a syndrome; is a congenital diaphragmatic hernia; is a renal tubular transport disease; is a proteinuria; is a Agenesis of Corpus Callosum
Evidence codes: IEA electronic annotation

Associated genes (1):
- mgl (Megalin): implicated via orthology, IEA based on LRP2 (Hsa), Lrp2 (Mmu)
